Organism: Homo sapiens
Source: Harmonizome dataset PFOCR Pathway Figure Associations 2023
Set type: pathway

Genes (9):
- BAD (BCL2 associated agonist of cell death)
- BCR (BCR activator of RhoGEF and GTPase)
- CRKL (CRK like proto-oncogene, adaptor protein)
- GRB2 (growth factor receptor bound protein 2)
- JAK2 (Janus kinase 2)
- MYC (MYC proto-oncogene, bHLH transcription factor)
- SOS1 (SOS Ras/Rac guanine nucleotide exchange factor 1)
- STAT1 (signal transducer and activator of transcription 1)
- STAT5A (signal transducer and activator of transcription 5A)

Gene list: PMC2786169__F4
Topology of leukemia-related BCR-ABL pathway (Pathway Figure Optical Character Recognition, )
Study: PMC2786169
Link: https://pfocr.wikipathways.org/figures/PMC2786169__F4.html
